Phenotype: resistance to chemicals: increased (GPI-C107)
Species: Candida albicans SC5314
Database: Candida Genome Database phenotype annotations
Parent terms: is a resistance to chemicals: increased

Genes whose perturbation gives this phenotype (5):
- CAALFM_C205290CA (uncharacterized protein): null, homozygous diploid, classical genetics PMID:29203491
- CAALFM_C303110WA (uncharacterized protein): null, homozygous diploid, classical genetics PMID:29203491
- HYS2 (DNA-directed DNA polymerase delta subunit): null, homozygous diploid, classical genetics PMID:29203491
- PEX14 (Pex14p): null, homozygous diploid, classical genetics PMID:29203491
- POR1 (porin): null, homozygous diploid, classical genetics PMID:29203491
